Organism: Homo sapiens
Source: Harmonizome dataset GeneSigDB Published Gene Signatures
Set type: PubMedID
Association: gene-PubMedID associations by PubMedID of publication reporting gene signature
Measurement: association by data aggregation

Genes (28):
ALDOA, CD4, EBNA1BP2, GRSF1, GTF2B, GTPBP4, METTL1, NDUFV2, NHP2, PABPC1, PHB1, PKM, RACK1, REPIN1, RPL21, RPL29, RPL32, RPLP0, RPS3, RPS6, S100A11, SCO1, SIGMAR1, SLC29A1, TPI1,
UBE2E1, UBE2L3, UQCRC1

Gene set: 15632314-Table1b
Study: PMID:15632314
Link: http://genesigdb.org/genesigdb/signaturedetail.jsp?signatureId=15632314-Table1b
